Organism: Homo sapiens
Source: miEAA, GO Annotations indirect mature

microRNAs (289):
hsa-miR-194-3p, hsa-miR-4690-3p, hsa-miR-5008-5p, hsa-miR-1296-5p, hsa-miR-485-5p, hsa-miR-7156-5p, hsa-miR-4269, hsa-miR-4465, hsa-miR-4711-5p, hsa-miR-6131, hsa-miR-6733-5p, hsa-miR-186-5p, hsa-miR-137-3p, hsa-miR-4793-3p, hsa-let-7g-3p, hsa-miR-4742-3p, hsa-miR-3916, hsa-miR-4641, hsa-miR-23a-3p, hsa-miR-127-3p, hsa-miR-3670, hsa-miR-296-3p, hsa-miR-495-3p, hsa-miR-4735-3p, hsa-miR-5685,
hsa-miR-4639-3p, hsa-miR-4262, hsa-miR-6808-5p, hsa-miR-545-5p, hsa-miR-3185, hsa-miR-21-5p, hsa-miR-1285-5p, hsa-miR-181a-5p, hsa-miR-424-5p, hsa-miR-592, hsa-miR-1233-5p, hsa-miR-579-3p, hsa-miR-4668-3p, hsa-miR-18a-5p, hsa-miR-4277, hsa-miR-6847-5p, hsa-miR-216b-5p, hsa-miR-6739-3p, hsa-miR-4441, hsa-miR-5196-5p, hsa-miR-548g-5p, hsa-miR-4676-5p, hsa-miR-1301-3p, hsa-miR-1-3p, hsa-miR-376a-3p,
hsa-miR-19a-3p, hsa-miR-6733-3p, hsa-miR-26a-5p, hsa-miR-596, hsa-miR-297, hsa-miR-10b-5p, hsa-miR-642a-3p, hsa-miR-874-5p, hsa-miR-5190, hsa-miR-339-5p, hsa-miR-4742-5p, hsa-miR-548aw, hsa-miR-3125, hsa-miR-4693-5p, hsa-miR-4316, hsa-miR-4795-5p, hsa-miR-5011-5p, hsa-miR-548am-3p, hsa-miR-3671, hsa-miR-6739-5p, hsa-miR-4533, hsa-miR-6512-3p, hsa-miR-5100, hsa-miR-1200, hsa-miR-3074-3p,
hsa-miR-181c-5p, hsa-miR-4311, hsa-miR-4729, hsa-miR-548ae-3p, hsa-miR-541-5p, hsa-miR-302d-5p, hsa-miR-4649-3p, hsa-miR-34b-3p, hsa-miR-7112-3p, hsa-miR-383-5p, hsa-miR-376b-3p, hsa-miR-211-3p, hsa-miR-676-5p, hsa-miR-340-5p, hsa-miR-664b-3p, hsa-miR-3614-5p, hsa-miR-3180-5p, hsa-miR-19a-5p, hsa-miR-4696, hsa-miR-4681, hsa-miR-4755-5p, hsa-miR-766-3p, hsa-miR-3975, hsa-miR-4722-5p, hsa-miR-6778-5p,
hsa-miR-495-5p, hsa-miR-519d-5p, hsa-miR-451b, hsa-miR-7703, hsa-miR-4712-5p, hsa-miR-556-5p, hsa-miR-6734-3p, hsa-miR-508-5p, hsa-miR-3613-3p, hsa-miR-548x-3p, hsa-miR-7160-5p, hsa-miR-3612, hsa-miR-769-5p, hsa-miR-3163, hsa-miR-4636, hsa-miR-374b-5p, hsa-miR-3153, hsa-miR-548ah-3p, hsa-miR-2467-5p, hsa-miR-6809-3p, hsa-miR-4514, hsa-miR-6770-5p, hsa-miR-4699-3p, hsa-miR-642b-3p, hsa-miR-3617-3p,
hsa-miR-335-3p, hsa-miR-141-3p, hsa-miR-98-5p, hsa-miR-342-3p, hsa-miR-4324, hsa-miR-548h-3p, hsa-miR-633, hsa-miR-7847-3p, hsa-miR-4753-3p, hsa-miR-4257, hsa-miR-18b-5p, hsa-miR-593-5p, hsa-miR-4662a-3p, hsa-miR-575, hsa-miR-650, hsa-miR-670-5p, hsa-miR-6715b-5p, hsa-miR-2114-3p, hsa-miR-7161-3p, hsa-miR-4496, hsa-miR-4747-5p, hsa-miR-16-5p, hsa-miR-100-5p, hsa-miR-4698, hsa-miR-19b-1-5p,
hsa-miR-3691-3p, hsa-miR-548x-5p, hsa-miR-3662, hsa-miR-584-3p, hsa-miR-5195-3p, hsa-miR-1252-3p, hsa-miR-4446-5p, hsa-miR-5189-3p, hsa-miR-9500, hsa-miR-29a-3p, hsa-miR-23b-3p, hsa-miR-375-3p, hsa-miR-4310, hsa-miR-4443, hsa-miR-551b-5p, hsa-miR-3929, hsa-miR-4433a-3p, hsa-miR-3667-5p, hsa-miR-548bb-3p, hsa-miR-155-5p, hsa-miR-4252, hsa-miR-5006-3p, hsa-miR-4760-3p, hsa-miR-4724-5p, hsa-miR-6849-3p,
hsa-miR-548z, hsa-miR-96-5p, hsa-miR-193b-3p, hsa-miR-548aj-3p, hsa-miR-5699-5p, hsa-miR-6776-5p, hsa-miR-4692, hsa-miR-181b-5p, hsa-miR-19b-3p, hsa-miR-6859-5p, hsa-miR-6883-3p, hsa-miR-215-5p, hsa-miR-6083, hsa-miR-4299, hsa-miR-518a-5p, hsa-miR-3188, hsa-miR-3912-3p, hsa-miR-382-5p, hsa-miR-4772-5p, hsa-miR-548j-3p, hsa-miR-6868-3p, hsa-miR-605-5p, hsa-miR-133a-5p, hsa-miR-4762-5p, hsa-miR-644a,
hsa-miR-665, hsa-miR-138-1-3p, hsa-miR-1297, hsa-miR-6893-5p, hsa-miR-4270, hsa-miR-222-3p, hsa-miR-206, hsa-miR-6501-3p, hsa-miR-192-3p, hsa-miR-145-5p, hsa-miR-6823-3p, hsa-miR-6884-5p, hsa-miR-361-5p, hsa-miR-676-3p, hsa-miR-767-5p, hsa-miR-130a-5p, hsa-miR-4289, hsa-miR-223-3p, hsa-miR-607, hsa-miR-6500-3p, hsa-miR-548d-3p, hsa-miR-4539, hsa-miR-548aq-3p, hsa-miR-153-5p, hsa-miR-520b-3p,
hsa-miR-7157-5p, hsa-miR-3667-3p, hsa-miR-221-3p, hsa-miR-196a-5p, hsa-miR-3145-5p, hsa-miR-567, hsa-miR-935, hsa-miR-24-3p, hsa-miR-23c, hsa-miR-4251, hsa-miR-8076, hsa-miR-26b-5p, hsa-miR-664a-3p, hsa-miR-548ac, hsa-miR-181d-5p, hsa-miR-5696, hsa-miR-4668-5p, hsa-miR-544b, hsa-miR-2355-3p, hsa-miR-548aj-5p, hsa-miR-877-3p, hsa-miR-190a-3p, hsa-miR-4679, hsa-miR-1253, hsa-miR-3924,
hsa-miR-6794-3p, hsa-miR-1288-5p, hsa-miR-4478, hsa-miR-548f-5p, hsa-miR-4774-5p, hsa-miR-4677-5p, hsa-miR-103a-3p, hsa-miR-6754-5p, hsa-miR-501-5p, hsa-miR-4768-3p, hsa-miR-6853-3p, hsa-miR-1468-3p, hsa-miR-548c-3p, hsa-miR-138-5p, hsa-miR-361-3p, hsa-miR-19b-2-5p, hsa-miR-130b-5p, hsa-let-7b-5p, hsa-miR-6499-3p, hsa-miR-6720-5p, hsa-miR-1827, hsa-miR-302b-5p, hsa-miR-548p, hsa-miR-1183, hsa-miR-4328,
hsa-miR-4273, hsa-miR-200a-3p, hsa-miR-302b-3p, hsa-miR-124-3p, hsa-miR-4776-3p, hsa-miR-8485, hsa-miR-770-5p, hsa-miR-192-5p, hsa-miR-500b-3p, hsa-miR-338-3p, hsa-miR-940, hsa-miR-6758-3p, hsa-miR-107, hsa-miR-1304-3p

microRNA set: viral genome replication (GO:0019079)
